WAY-603094
Homo sapiens, Probes & Drugs

Targets (4):
- HTT (huntingtin): biochemical pActivity 4.45
- PAX8 (paired box 8): cellular pActivity 5.19
- GAA (alpha glucosidase): biochemical pActivity 4.3
- RORC (RAR related orphan receptor C): biochemical pActivity 4.7
